Organism: Homo sapiens
Source: miEAA, miRBase Seed family mature

microRNAs (1):
- hsa-miR-4490

microRNA set: CUGGUAA
